Organism: Homo sapiens
Source: Harmonizome dataset DISEASES Text-mining Gene-Disease Association Evidence Scores
Set type: disease
Association: gene-disease associations from automated text-mining of biomedical literature
Measurement: association by text-mining

Genes (190):
ALK, NPM1, TNFRSF8, FGF19, FUT4, TIA1, GZMB, PAX5, TPM3, TPM4, NCAM1, JUNB, PTPRC, ATIC, STAT3, TNFSF8, PAX2, EML4, TFG, CD5, CD4, TRAF1, RNF213, CLTC, BCL6,
MTX3, DUSP22, C14orf93, ZBTB44, PRF1, JAK3, MLF1, CCND3, CD68, MIR3187, CD7, FSCN1, FSCN3, IRF4, PDLIM7, GPR15, HYLS1, FSCN2, CXCR3, MTX1, CDKL3, BCL3, CEP250, CSNK1G3, CCND2,
DDX56, TP53, IRF6, AKT1, IGH, ITK, RELB, BRI3, NDUFA12, SKAP1, TARP, BCL10, MTOR, ELOA, CD79A, LEF1, BCL2L1, MSN, MUM1, SMARCAD1, IL22RA1, HSP90AA1, CASP3, CEBPB, MET,
BIRC5, PPID, JUN, TEK, HNRNPD, GLIS2, CCL17, LEMD1, SLC5A7, ZC3HC1, REL, TUBB2B, POU2F2, IL22, FADD, HOXA3, CCND1, CYTH1, LTK, CD274, LCK, SWAP70, CD19, CCNK, BCL2,
PCTP, BOK, RANGAP1, TCL1A, RPS6, LGALS3, DDX11, RNASET2, DDX11L8, CDKN1A, LGALS1, CCR3, ITSN1, PRKCQ, G0S2, CD96, EBP, INSR, DDB1, CD22, CDKN1B, MAP3K8, PTPRB, XCL1, RPS6KB1,
CXCL13, CSN2, RALGDS, RIPK1, HRAS, TNFAIP2, HECA, POU2AF1, TFRC, ADGRL4, CXCL9, ETS1, BMPR1A, SIN3A, B3GAT1, TRAF3, ANXA5, CNTFR, BCL2L11, CCNT1, TIMD4, ID2, CD52, HOXC6, PEX14,
FAS, BIRC3, EIF4EBP1, VAV1, PDGFRA, CD69, DNTT, IL2RA, BCL9, TBX21, DVL3, SCGB1D1, PTN, CD74, LCP2, TMBIM6, CHEK1, GLI3, SOCS3, VAV2, HDAC11, TIMP1, TRAF2, MALT1, SUMO1,
PTPN3, NFATC1, SERPINA1, GATA3, TNFRSF1A, FASLG, CDC25A, S100A9, SYK, SMUG1, TRIB1, CD44, CCR7, CASP8, MIR27B

Set: anaplastic large cell lymphoma
A non-Hodgkin lymphoma involving aberrant T-cells. (Human Disease Ontology, DOID_0050744)
